Structure: adult DM6 lineage clone
Species: Drosophila melanogaster
Database: Alliance of Genome Resources curated wild-type expression
Description: A clone of neurons in the adult brain, all of which develop from neuroblast DM6.
Identifier: FBbt:00050143
Synonyms: adult CM3 lineage clone; adult DM6 lineage clone; clonal unit DM6
Parent terms: is a neuroblast lineage clone; is a anterior ectoderm derivative; part of adult
Child terms with annotated genes: adult DM6 lineage neuron (6)

Genes expressed here (3):
- dsx (doublesex): (adult stage, in situ reporter) PMID:27618265
- ple (pale): (adult stage, in situ reporter) PMID:27618265
- fru (fruitless): (adult stage, in situ reporter) PMID:27618265

Further genes annotated to more specific terms (4):
DAT, Ddc, VGlut, Vmat
